Disease: pontocerebellar hypoplasia type 1D
Species: Homo sapiens
Database: Alliance of Genome Resources disease annotations
Description: A pontocerebellar hypoplasia type 1 characterized by severe hypotonia and motor neuronopathy detectable at birth or in infancy that has material basis in homozygous or compound heterozygous mutation in the EXOSC9 gene on chromosome 4q27.
Identifier: DOID:0112323
Synonyms: EXOSC9-RELATED CONDITION; PCH1D
Parent terms: is a autosomal recessive disease; is a pontocerebellar hypoplasia type 1
Evidence codes: IAGP association of genotype and phenotype; IEA electronic annotation

Associated genes (1):
- EXOSC9 (exosome component 9): implicated, IAGP | implicated via orthology, IEA based on RRP45 (Sce)
